Organism: Homo sapiens
Source: miEAA, NPInter mature

microRNAs (3):
- hsa-miR-136-3p
- hsa-miR-151a-3p
- hsa-miR-379-3p

microRNA set: NONHSAG052777
